Organism: Homo sapiens
Source: Enrichr library lncHUB lncRNA Co-Expression
Set type: genes whose expression correlates most with the named gene across public RNA-seq samples
Resource: https://amp.pharm.mssm.edu/lnchub/

Genes (100):
- ABCG5 (ATP binding cassette subfamily G member 5)
- ABCG8 (ATP binding cassette subfamily G member 8)
- ACKR2 (atypical chemokine receptor 2)
- ACTR3C (actin related protein 3C)
- AGXT (alanine--glyoxylate aminotransferase)
- AMBP (alpha-1-microglobulin/bikunin precursor)
- AMMECR1 (AMMECR nuclear protein 1)
- APOC2 (apolipoprotein C2)
- APOC4-APOC2 (APOC4-APOC2 readthrough (NMD candidate))
- APOH (apolipoprotein H)
- C2 (complement C2)
- CDH3 (cadherin 3)
- CEACAM19 (CEA cell adhesion molecule 19)
- CEBPB (CCAAT enhancer binding protein beta)
- CLCA2 (chloride channel accessory 2)
- CMPK2 (cytidine/uridine monophosphate kinase 2)
- COX7B2 (cytochrome c oxidase subunit 7B2)
- CP (ceruloplasmin)
- CSAG2 (CSAG family member 2)
- CSAG3 (CSAG family member 3)
- DCBLD1 (discoidin, CUB and LCCL domain containing 1)
- DEPDC1 (DEP domain containing 1)
- ERO1A (endoplasmic reticulum oxidoreductase 1 alpha)
- ERV3-1 (endogenous retrovirus group 3 member 1, envelope)
- EXT1 (exostosin glycosyltransferase 1)
- F2 (coagulation factor II, thrombin)
- FAM133A (family with sequence similarity 133 member A)
- FBXO6 (F-box protein 6)
- FRRS1 (ferric chelate reductase 1)
- GBP7 (guanylate binding protein 7)
- GJA9 (gap junction protein alpha 9)
- GSDMC (gasdermin C)
- HPS3 (HPS3 biogenesis of lysosomal organelles complex 2 subunit 1)
- HTATIP2 (HIV-1 Tat interactive protein 2)
- IFI27 (interferon alpha inducible protein 27)
- IFI44 (interferon induced protein 44)
- IFIH1 (interferon induced with helicase C domain 1)
- IFIT3 (interferon induced protein with tetratricopeptide repeats 3)
- IKBKG (inhibitor of nuclear factor kappa B kinase regulatory subunit gamma)
- IL13RA1 (interleukin 13 receptor subunit alpha 1)
- ITIH1 (inter-alpha-trypsin inhibitor heavy chain 1)
- ITIH3 (inter-alpha-trypsin inhibitor heavy chain 3)
- KPNA6 (karyopherin subunit alpha 6)
- KPNA7 (karyopherin subunit alpha 7)
- KYNU (kynureninase)
- LBP (lipopolysaccharide binding protein)
- LRRC42 (leucine rich repeat containing 42)
- MAGEA3 (MAGE family member A3)
- MAGEA6 (MAGE family member A6)
- MCTS1 (MCTS1 re-initiation and release factor)
- MED8 (mediator complex subunit 8)
- MEMO1 (mediator of cell motility 1)
- MRPS15 (mitochondrial ribosomal protein S15)
- MX2 (MX dynamin like GTPase 2)
- MYO1B (myosin IB)
- NMI (N-myc and STAT interactor)
- NR1I3 (nuclear receptor subfamily 1 group I member 3)
- NUDT5 (nudix hydrolase 5)
- OAS2 (2'-5'-oligoadenylate synthetase 2)
- OAS3 (2'-5'-oligoadenylate synthetase 3)
- OASL (2'-5'-oligoadenylate synthetase like)
- OTULIN (OTU deubiquitinase with linear linkage specificity)
- P2RY6 (pyrimidinergic receptor P2Y6)
- PANX1 (pannexin 1)
- PAQR9 (progestin and adipoQ receptor family member 9)
- PARP12 (poly(ADP-ribose) polymerase family member 12)
- PARP9 (poly(ADP-ribose) polymerase family member 9)
- PEDS1 (plasmanylethanolamine desaturase 1)
- PEX13 (peroxisomal biogenesis factor 13)
- PSMB2 (proteasome 20S subunit beta 2)
- PSMC2 (proteasome 26S subunit, ATPase 2)
- PSMD14 (proteasome 26S subunit, non-ATPase 14)
- RAB5IF (RAB5 interacting factor)
- RHOD (ras homolog family member D)
- RPS6KB2 (ribosomal protein S6 kinase B2)
- RSAD2 (radical S-adenosyl methionine domain containing 2)
- RTP4 (receptor transporter protein 4)
- SACK1A (scaffolding CK1 anchoring protein A)
- SAMD9 (sterile alpha motif domain containing 9)
- SDC1 (syndecan 1)
- SLC25A43 (solute carrier family 25 member 43)
- SLC2A1 (solute carrier family 2 member 1)
- SLC38A3 (solute carrier family 38 member 3)
- SLC51A (solute carrier family 51 member A)
- SP140L (SP140 like nuclear body protein)
- SPANXN5 (SPANX family member N5)
- TF (transferrin)
- TFG (trafficking from ER to golgi regulator)
- TFR2 (transferrin receptor 2)
- TGIF2-RAB5IF (TGIF2-RAB5IF readthrough)
- TM4SF19 (transmembrane 4 L six family member 19)
- TM4SF19-DYNLT2B (TM4SF19-DYNLT2B readthrough (NMD candidate))
- TMEM45A (transmembrane protein 45A)
- TSLIG1 (tRNA splicing ligase complex subunit 1)
- TTC39C (tetratricopeptide repeat domain 39C)
- TTPAL (alpha tocopherol transfer protein like)
- TYMP (thymidine phosphorylase)
- UBE2L6 (ubiquitin conjugating enzyme E2 L6)
- USP18 (ubiquitin specific peptidase 18)
- XAGE5 (X antigen family member 5)

Gene list: LINC01285
